Organism: Homo sapiens
Source: Comparative Toxicogenomics Database

Marker or mechanism genes (4):
- EGR2 (early growth response 2): PMID 19000991
- PTPN1 (protein tyrosine phosphatase non-receptor type 1): PMID 26214522
- MECP2 (methyl-CpG binding protein 2): PMID 14593183, 16670375, 17433737, 19000991, 19190538
- CDKL5 (cyclin dependent kinase like 5): PMID 19241098

Disease: Rett Syndrome
Identifier: MESH:D015518
